Organism: Mus musculus
Source: Alliance of Genome Resources disease annotations
Evidence codes: IEA electronic annotation; TAS traceable author statement

Associated genes (1):
- Hps5 (HPS5, biogenesis of lysosomal organelles complex 2 subunit 2): implicated, TAS (Hps5<ru2-hz>) PMID:12548288; TAS (Hps5<ru2>) PMID:12548288; TAS (Hps5<ru2-J>) PMID:12548288 | implicated via orthology, IEA based on HPS5 (Hsa)

Disease: Hermansky-Pudlak syndrome 5
A Hermansky-Pudlak syndrome that has material basis in homozygous mutation in the HPS5 gene on chromosome 11p14.
Identifier: DOID:0060543
Synonyms: HPS5; HPS5-RELATED CONDITION; HPS5-RELATED DISORDERS
Parent terms: is a Hermansky-Pudlak syndrome
